Organism: Mus musculus
Source: miEAA, TransmiR Transcription factors precursor

microRNAs (467):
mmu-mir-3075, mmu-mir-5133, mmu-mir-1192, mmu-mir-5709, mmu-mir-3092, mmu-mir-7116, mmu-mir-199a-2, mmu-mir-27b, mmu-mir-7016, mmu-mir-6976, mmu-mir-12192, mmu-mir-1271, mmu-mir-5116, mmu-mir-206, mmu-mir-148b, mmu-mir-301a, mmu-mir-351, mmu-mir-7212, mmu-let-7g, mmu-mir-7115, mmu-mir-6935, mmu-mir-7028, mmu-mir-705, mmu-mir-7049, mmu-mir-3473d,
mmu-mir-7085, mmu-mir-133b, mmu-mir-7675, mmu-mir-101b, mmu-mir-6986, mmu-mir-1970c, mmu-let-7a-2, mmu-mir-7015, mmu-mir-684-2, mmu-mir-6965, mmu-mir-678, mmu-mir-326, mmu-mir-5622, mmu-mir-1843a, mmu-mir-7667, mmu-mir-3062, mmu-mir-128-1, mmu-mir-1950, mmu-mir-19b-1, mmu-mir-345, mmu-mir-7647, mmu-mir-99b, mmu-mir-7669, mmu-mir-12188, mmu-mir-1948,
mmu-mir-6904, mmu-mir-1902, mmu-mir-7651, mmu-mir-7067, mmu-mir-12187, mmu-mir-7068, mmu-mir-5046, mmu-mir-6977, mmu-mir-107, mmu-mir-3112, mmu-mir-6938, mmu-mir-15b, mmu-mir-124-3, mmu-mir-7658, mmu-mir-6985, mmu-mir-6930, mmu-mir-8112, mmu-mir-8108, mmu-mir-350, mmu-mir-7a-1, mmu-mir-7077, mmu-mir-7003, mmu-mir-338, mmu-mir-3618, mmu-mir-145a,
mmu-mir-1249, mmu-mir-491, mmu-mir-12194, mmu-mir-7664, mmu-mir-3473g, mmu-mir-5627, mmu-mir-7219, mmu-mir-8092, mmu-mir-3087, mmu-mir-3084-2, mmu-mir-1946b, mmu-mir-6964, mmu-mir-7052, mmu-mir-7069, mmu-mir-19a, mmu-mir-3971, mmu-mir-7039, mmu-mir-7008, mmu-mir-6984, mmu-mir-24-2, mmu-mir-6982, mmu-mir-7001, mmu-mir-6911, mmu-mir-708, mmu-mir-7061,
mmu-mir-802, mmu-mir-7031, mmu-mir-5617, mmu-mir-6967-1, mmu-mir-7118, mmu-mir-1967, mmu-mir-6898, mmu-mir-669n, mmu-mir-7021, mmu-mir-688, mmu-mir-1981, mmu-mir-1894, mmu-mir-3088, mmu-mir-6958, mmu-mir-3069, mmu-mir-7080, mmu-mir-6998, mmu-mir-26a-2, mmu-mir-7073, mmu-mir-5125, mmu-mir-3960, mmu-mir-12186, mmu-mir-7009, mmu-mir-6907, mmu-mir-1892,
mmu-mir-7045, mmu-mir-6928, mmu-mir-7036a, mmu-mir-3108, mmu-mir-3081, mmu-mir-1947, mmu-mir-7030, mmu-mir-1933, mmu-mir-7b, mmu-mir-7220, mmu-mir-1938, mmu-mir-6988, mmu-mir-5128, mmu-mir-6979, mmu-mir-6397, mmu-mir-106b, mmu-mir-207, mmu-mir-22, mmu-mir-877, mmu-mir-7682, mmu-mir-30a, mmu-mir-8116, mmu-mir-6929, mmu-mir-219a-2, mmu-mir-7064,
mmu-mir-6952, mmu-mir-7652, mmu-mir-20a, mmu-mir-7006, mmu-mir-143, mmu-mir-5621, mmu-mir-5130, mmu-mir-7088, mmu-mir-763, mmu-mir-7231, mmu-mir-8114, mmu-mir-6391, mmu-mir-1903, mmu-mir-6387, mmu-mir-3535, mmu-mir-5620, mmu-mir-25, mmu-mir-196b, mmu-mir-1907, mmu-mir-7057, mmu-mir-6966, mmu-mir-7659, mmu-mir-7670, mmu-mir-6921, mmu-mir-7654,
mmu-mir-140, mmu-mir-6896, mmu-mir-139, mmu-mir-6937, mmu-mir-302a, mmu-mir-1956, mmu-mir-6900, mmu-mir-5135, mmu-mir-6915, mmu-mir-7019, mmu-mir-7677, mmu-mir-199a-1, mmu-mir-7650, mmu-mir-3967, mmu-mir-6947, mmu-let-7i, mmu-mir-12197, mmu-mir-1930, mmu-mir-26b, mmu-mir-7225, mmu-mir-423, mmu-mir-1945, mmu-mir-6999, mmu-mir-6991, mmu-mir-7065,
mmu-mir-132, mmu-mir-6990, mmu-mir-761, mmu-mir-6950, mmu-mir-7079, mmu-mir-6967-2, mmu-mir-6910, mmu-mir-7055, mmu-mir-5112, mmu-mir-5100, mmu-mir-6996, mmu-mir-6914, mmu-mir-8105, mmu-mir-92b, mmu-mir-744, mmu-mir-7026, mmu-mir-3094, mmu-mir-7081, mmu-mir-9718, mmu-mir-721, mmu-mir-1958, mmu-mir-6537, mmu-mir-1932, mmu-mir-339, mmu-mir-17,
mmu-mir-1291, mmu-mir-6908, mmu-mir-23b, mmu-mir-3086, mmu-mir-690, mmu-mir-210, mmu-mir-6905, mmu-mir-709, mmu-mir-6954, mmu-mir-6351, mmu-mir-701, mmu-mir-6926, mmu-mir-574, mmu-mir-6936, mmu-mir-694, mmu-mir-3473e, mmu-mir-6943, mmu-mir-219c, mmu-mir-455, mmu-mir-760, mmu-mir-12198, mmu-mir-6920, mmu-mir-7687, mmu-mir-5121, mmu-mir-6993,
mmu-mir-9769, mmu-mir-693, mmu-mir-876, mmu-mir-7661, mmu-mir-1982, mmu-mir-3569, mmu-mir-3061, mmu-mir-190b, mmu-mir-7025, mmu-mir-137, mmu-mir-3076, mmu-mir-147, mmu-mir-125b-1, mmu-mir-7027, mmu-let-7b, mmu-mir-8111, mmu-mir-6994, mmu-mir-196a-1, mmu-mir-5618, mmu-mir-3095, mmu-mir-93, mmu-mir-702, mmu-mir-219a-1, mmu-mir-8101, mmu-mir-6927,
mmu-mir-18a, mmu-mir-3572, mmu-mir-26a-1, mmu-mir-7648, mmu-mir-503, mmu-mir-8098, mmu-mir-5104b, mmu-mir-671, mmu-mir-3064, mmu-mir-3091, mmu-mir-7042, mmu-mir-762, mmu-mir-12180, mmu-mir-6971, mmu-mir-7012, mmu-mir-2861, mmu-mir-98, mmu-mir-3084-1, mmu-mir-5123, mmu-mir-3101, mmu-mir-23a, mmu-mir-7653, mmu-mir-6371, mmu-mir-151, mmu-mir-27a,
mmu-mir-3057, mmu-mir-6959, mmu-mir-7674, mmu-mir-6912, mmu-mir-193a, mmu-mir-7663, mmu-mir-3060, mmu-mir-6400, mmu-mir-6970, mmu-mir-6960, mmu-mir-3083b, mmu-mir-7029, mmu-mir-5134, mmu-mir-130a, mmu-mir-5136, mmu-mir-125a, mmu-mir-8094, mmu-mir-1191b, mmu-mir-1960, mmu-mir-12193, mmu-mir-195a, mmu-mir-7038, mmu-let-7e, mmu-mir-1955, mmu-mir-322,
mmu-mir-212, mmu-mir-8100, mmu-mir-7236, mmu-mir-6951, mmu-mir-6922, mmu-mir-704, mmu-mir-6902, mmu-mir-8104, mmu-mir-6769b, mmu-mir-3077, mmu-mir-719, mmu-mir-378a, mmu-mir-7671, mmu-mir-7033, mmu-let-7c-2, mmu-mir-6403, mmu-mir-6973b, mmu-mir-6406, mmu-mir-331, mmu-mir-8097, mmu-mir-8120, mmu-mir-101a, mmu-mir-6940, mmu-mir-6352, mmu-mir-186,
mmu-mir-32, mmu-mir-697, mmu-mir-5114, mmu-mir-1970b, mmu-mir-214, mmu-mir-6916, mmu-mir-652, mmu-mir-706, mmu-mir-7665, mmu-mir-6975, mmu-mir-5101, mmu-mir-101c, mmu-mir-6978, mmu-mir-7041, mmu-mir-16-2, mmu-mir-7117, mmu-mir-7681, mmu-mir-28a, mmu-mir-6955, mmu-mir-6236, mmu-mir-185, mmu-mir-6923, mmu-mir-5110, mmu-mir-100, mmu-mir-718,
mmu-mir-2137, mmu-mir-687, mmu-mir-6399, mmu-mir-1929, mmu-mir-5122, mmu-mir-3098, mmu-mir-3473c, mmu-mir-6418, mmu-mir-24-1, mmu-mir-6987, mmu-mir-21a, mmu-mir-872, mmu-mir-7237, mmu-mir-5615-1, mmu-mir-8093, mmu-mir-1934, mmu-mir-6901, mmu-mir-7063, mmu-mir-7240, mmu-mir-5113, mmu-mir-34b, mmu-mir-497a, mmu-mir-7656, mmu-mir-34c, mmu-mir-6345,
mmu-mir-7078, mmu-mir-7071, mmu-mir-320, mmu-mir-6997, mmu-mir-5103, mmu-mir-5129, mmu-let-7f-2, mmu-mir-3474, mmu-mir-6353, mmu-mir-6541, mmu-mir-7013, mmu-mir-129-2, mmu-mir-12201, mmu-mir-6407, mmu-mir-6347, mmu-mir-12205, mmu-mir-497b, mmu-mir-365-2, mmu-mir-103-2, mmu-mir-6948, mmu-mir-7054, mmu-mir-149, mmu-mir-1936, mmu-mir-7036b, mmu-mir-7000,
mmu-mir-7075, mmu-mir-546, mmu-mir-342, mmu-mir-103-1, mmu-mir-1306, mmu-mir-204, mmu-mir-6394, mmu-mir-6931, mmu-mir-6374, mmu-mir-7227, mmu-mir-5619, mmu-mir-7053, mmu-mir-6919, mmu-mir-695, mmu-mir-7024, mmu-mir-92a-1, mmu-mir-1199, mmu-mir-6897, mmu-mir-12196, mmu-mir-8107, mmu-mir-677, mmu-mir-5126, mmu-mir-664, mmu-mir-6409, mmu-mir-6913,
mmu-mir-6968, mmu-mir-6366, mmu-mir-3109, mmu-mir-3082, mmu-mir-6992, mmu-mir-1893, mmu-mir-33, mmu-mir-1931, mmu-mir-8106, mmu-mir-698, mmu-mir-7655, mmu-mir-5623, mmu-mir-8102, mmu-mir-3113, mmu-mir-3102, mmu-mir-5132, mmu-mir-7090

microRNA set: Runx2
